peptide-N4-(N-acetyl-beta-glucosaminyl)asparagine amidase activity
Aspergillus nidulans FGSC A4, Gene Ontology annotations

Catalysis of the reaction: 4-N-(N-acetyl-D-glucosaminyl)-protein + H2O = N-acetyl-beta-D-glucosaminylamine + peptide L-aspartate. This reaction is the hydrolysis of an N4-(acetyl-beta-D-glucosaminyl)asparagine residue in which the N-acetyl-D-glucosamine residue may be further glycosylated, to yield a (substituted) N-acetyl-beta-D-glucosaminylamine and the peptide containing an aspartic residue.

Identifier: GO:0000224
Synonyms: PNGase
Parent terms: is a hydrolase activity, acting on carbon-nitrogen (but not peptide) bonds, in linear amides
Aspect: molecular function
Evidence codes: IBA biological aspect of ancestor; IEA electronic annotation

Genes annotated directly (1):
- png1 (peptide-N4-(N-acetyl-beta-glucosaminyl)asparagine amidase): enables, IBA; IEA

Genes annotated directly: enables, IBA (5):
ANIA_02325, ANIA_10672, ANIA_03054, ANIA_03764, ANIA_01197
